Organism: Xenopus tropicalis
Source: Gene Ontology annotations
Aspect: molecular function
Further genes annotated only to more specific terms: 2039
Evidence codes: IBA biological aspect of ancestor; IEA electronic annotation; ISS sequence or structural similarity

Genes annotated directly (2):
- cmbl (carboxymethylenebutenolidase homolog): enables, IEA; ISS
- fignl1 (fidgetin-like 1): enables, ISS

Genes annotated directly: enables, IEA (158):
LOC100495980, entpd5, rnpepl1, dpysl3, ndst3, dpysl4, darmin, lipe, gnpda1, XB5812267, LOC101732077, aga, ercc3, enpp3, pnpla4, crmp1, fbh1, nanp, asrgl1, capn14, dffb, amdhd1, mppe1, pla2g4d, ppp2cb,
exog, ndst2, oplah, endod1, dcps, LOC116409561, smpdl3b, capn10, LOC116409497, capn11, capn10l, trank1, capn15, entpd7, cndp2, enpp2, neil2, nudt12, acp5, ppp5c, capn7, LOC116409498, pm20d2, cndp1, LOC100486129,
ppef2, enpp1, masp1, adprm.2, otub2, acp7, rbbp9, capn5, pm20d1, capn3, nceh1, ppp3cc, adprm, ppp2ca, capn8, smpdl3a, ppp3ca, ndst4, capn12, cda, mpped1, LOC101733443, entpd2, ppp1ca, gnpda2,
dusp11, capn13, ifih1, gda, cpped1, nudt4, LOC100490758, capn2, entpd3, pnpla3, adat2, dhx58, ppp4c, lypla2, dctd, ndst1, vcp, LOC100495090, dpysl5, LOC100487990, ppp3cb, tmem62, josd2, XB5844015, mpped2,
capn8.5, nudt2, ppef1, josd1, entpd6, capn9, jmjd7-pla2g4b, capn1, helz, nudt1, lypla1, entpd8, acy1, pnpla1, nt5e, nudt13, nudt6, cdadc1, aadac, XB5856157, pnpla2, otub1, dbr1, acmsd, capn8.3,
LOC100490929, capn6, XB5950266, atxn3, ppp6c, nit1, mre11, entpd1, entpd4, amdhd2, pla2g4f, nudt18, abhd4, upf1, XB5738616, ppp1cb, rida, ppp1cc, LOC105945145, notum, ggh, nudt5, notum2, dcp2, LOC101731595,
tasp1, dusp11.2, lyplal1, endog, acy1.3, dpys, dpysl2, smpd1

Genes annotated directly: enables, IBA (10):
hint2, adtrp, hint1, ephx4, tmem86a, apmapl, ephx3, LOC100495442, ovca2, abhd14b

GO term: hydrolase activity
Catalysis of the hydrolysis of various bonds, e.g. C-O, C-N, C-C, phosphoric anhydride bonds, etc.
Identifier: GO:0016787
Parent terms: is a catalytic activity
Child terms with annotated genes: peptidase activity (705); hydrolase activity, acting on ester bonds (676); hydrolase activity, acting on glycosyl bonds (115); hydrolase activity, acting on ether bonds (8); hydrolase activity, acting on carbon-nitrogen (but not peptide) bonds (117); hydrolase activity, acting on acid anhydrides (597); hydrolase activity, acting on carbon-carbon bonds (3); hydrolase activity, acting on phosphorus-nitrogen bonds (2); hydrolase activity, acting on sulfur-nitrogen bonds (1); serine hydrolase activity (222); protein-phosphatidylethanolamide deconjugating activity (4); hydrolase activity, acting on carbon-sulfur bonds (1); cytosine C-5 DNA demethylase activity (1); palmitoyl hydrolase activity (14)
